microRNA set: positive regulation of osteoclast differentiation (GO:0045672)
Species: Rattus norvegicus
Database: miEAA, GO Annotations indirect mature

microRNAs (5):
rno-miR-146a-5p rno-miR-181a-5p rno-miR-34a-3p rno-miR-351-3p rno-miR-499-5p
